Organism: Homo sapiens
Source: miEAA, miRTarBase mature

microRNAs (27):
hsa-miR-18a-3p, hsa-miR-1976, hsa-miR-28-5p, hsa-miR-3139, hsa-miR-3147, hsa-miR-3150b-3p, hsa-miR-34a-5p, hsa-miR-34c-5p, hsa-miR-4290, hsa-miR-4436b-3p, hsa-miR-449a, hsa-miR-449b-5p, hsa-miR-4632-5p, hsa-miR-4667-3p, hsa-miR-4689, hsa-miR-4784, hsa-miR-5193, hsa-miR-539-5p, hsa-miR-580-3p, hsa-miR-6735-5p, hsa-miR-6858-5p, hsa-miR-6879-5p, hsa-miR-6894-3p, hsa-miR-708-5p, hsa-miR-765,
hsa-miR-7843-5p, hsa-miR-877-3p

microRNA set: CTIF
